GO term: male courtship behavior, orientation prior to leg tapping and wing vibration
Species: Drosophila melanogaster
Database: Gene Ontology annotations
Description: The process during courtship, where the male orients towards a potential partner. An example of this is found in Drosophila melanogaster.
Identifier: GO:0016543
Parent terms: is a male courtship behavior
Aspect: biological process
Evidence codes: IMP mutant phenotype; NAS non-traceable author statement

Genes annotated directly (2):
- 5-HT7 (5-hydroxytryptamine (serotonin) receptor 7): involved in, IMP PMID:21674056
- fru (fruitless): involved in, NAS PMID:12000098
